abnormal stomach smooth muscle circular layer morphology
Mus musculus, Mouse Genome Informatics, Mammalian Phenotype annotations of single-gene genotypes

any structural anomaly of the middle layer of the muscularis; it is continuous with the circular layer of the esophagus, but is absent in the fundus and lies concentric to the longitudinal axis of the stomach; the circular layer is normally tonically constricted forming a functional pyloric sphincter, which controls the movement of chyme into the duodenum

Identifier: MP:0010780
Parent terms: is a abnormal stomach muscularis externa morphology
Child terms with annotated genes: stomach smooth muscle circular layer hypertrophy (1)

Genes whose perturbation gives this phenotype (1):
- Gata3 (GATA binding protein 3): Gata3<tm1Gsv>/Gata3<tm1Gsv> PMID:24120474

Further genes annotated to more specific terms (1):
- Nos1 (nitric oxide synthase 1, neuronal)
